Organism: Homo sapiens
Source: ChEA3 tissue library, upper GI
Content: genes co-expressed with the factor in samples of this tissue

Co-expressed genes (300):
C6orf132, EPHA2, SCNN1A, ITPKC, IL1RN, CYSRT1, SCNN1B, SDR16C5, SPRR1B, SPRR2A, NCCRP1, SPRR2D, PRSS27, SPNS2, SDCBP2, SPRR2E, PLD2, GNA15, PDZK1IP1, MINK1, ALS2CL, CRYBG2, EPS8L2, C15orf62, NIBAN2,
PROM2, PLEKHM1, DUOX1, DUOXA1, CNFN, ZNF185, TMPRSS11D, KLK8, SPRR1A, LYNX1, IL22RA1, MUC21, CRCT1, EPS8L1, NECTIN1, SREBF2, GLTP, ECM1, OTOP3, PRSS22, IL36A, SEMA4B, KLK10, SULT2B1, CDKN2B,
KLK11, RASAL1, ANGPTL4, TOM1L2, ANXA11, KLK13, MXD1, CLTB, PTK6, EVPL, EPHA1, GPX2, GIPC1, DUSP5, ARHGAP27, DAPL1, TMBIM1, AC005077.14, MAL, SLC35C1, RPL12P23, PKP3, SQOR, SPTBN5, PGD,
MAB21L4, SACK1G, CICP22, C1orf116, ZBTB7B, VSIG10L, RETSAT, RAPGEFL1, GJB2, TGM1, MUC20P1, TTC22, S100A14, S100A16, ALDH4A1, GJB6, SBSN, LGALS7B, CEACAM1, KRT16P1, STIM1, SFN, SBNO2, PLEKHA7, PCDH1,
CDA, SDC1, KRT16P3, C11orf91, SLC7A1, AKR1B10, TRIP10, LIPM, PLA2G3, CIMAP2, IL20RB, KLK5, TMEM45B, RAB35, PADI1, ERO1A, QSOX1, SEMA3F, MYEOV, MAP3K6, PGLYRP3, JUP, DIAPH1, TMPRSS11E, TRIM29,
KRT78, A2ML1, RNF224, DNAJC5, ASCC2, STK40, CDC42BPG, RARG, PPP1R13L, TTLL12, SPRR2B, CEACAM5, PKP1, MICALL1, TGM3, DUOXA2, LAD1, DDR1, EVPLL, S100A2, CKMT1B, ARHGEF4, HOPX, CDCP1, NBEAL2,
ACTN4, IL36R, IL1R2, RHCG, KLK7, SPINT1, ZNF812P, MPZL2, IVL, DBNL, P4HB, RP11-927P21.4, CES2, USH1G, CYP2C18, ULK3, CRYBG1, CTSD, TBC1D2, FOSL2, TMEM63B, GRN, AKR1C3, PRSS36, SACK1H,
GRB7, PNLIPRP3, TAP2, MYO5B, NLRX1, CLDN17, PI3, TNFAIP2, ABLIM1, S100A8, SLURP1, KDM2A, PLEKHN1, LYPD3, KRTAP3-2, RNF19B, LRP10, TGFA, ESPL1, MFSD2A, SLC27A4, CYP51A1P3, RNF225, SERPINB13, ADH7,
CRNN, AIF1L, KRT13, BMAL2, DHCR24, CA12, SERPINB1, SUSD4, IFFO2, FAT2, CSTA, MGAT4B, SERINC2, EHF, EDEM1, PPL, XG, RP11-757O6.6, UPP1, MAP3K9, FHIP1A, EPN3, GPR157, SLCO2A1, CNOT12,
S100A3, P2RY2, LCE3D, ADGRF4, KRT16P6, NRBF2P4, ILRUN, KRT33A, TP53INP2, GPT2, ENDOU, ALOX15B, TTC7A, MAPKAPK3, CERS3, GRHL3, VPS37B, ESRP2, LNX1, PLXNB1, TRAV39, USP31, RBM17P3, NT5C2, SPTBN2,
EZR, PCYT1A, GPI, HTATIP2, NHSL3, TAP1, TRIM16, KLK12, BHLHE40, TAS1R3, ITGB7, GALNT14, OSBPL2, ST14, PLA2G4F, ME1, CTRB2, CLIC3, SPRR3, PLEKHG5, CCDC71, MARK2, NOP56P1, SDC4, PTPRF,
FA2H, CYP4F22, UBC, NDST1, AC004951.5, ALDH3A1, ARHGEF5, KIF1C, MAPKAPK2, NR1D1, VDR, ARHGAP23, RIOK3, AQP3, ATP6V0CP1, RAB3D, TENT5B, BICDL1, S100A9, DLST, RELCH, HR, IKBKE, PFKFB2, PPP2R5A

Transcription factor: PPARD (peroxisome proliferator activated receptor delta)
